GO term: melanocyte-stimulating hormone receptor activity
Species: Bos taurus
Database: Gene Ontology annotations
Description: Combining with melanocyte-stimulating hormone to initiate a change in cell activity.
Identifier: GO:0004980
Synonyms: melanocyte stimulating hormone receptor activity; melanophore-stimulating hormone receptor activity
Parent terms: is a melanocortin receptor activity
Aspect: molecular function
Evidence codes: IBA biological aspect of ancestor; IEA electronic annotation; ISS sequence or structural similarity

Genes annotated directly (4):
- MC1R (melanocortin 1 receptor): enables, IEA; IBA
- MC3R (melanocortin 3 receptor): enables, IBA
- MC4R (melanocortin 4 receptor): enables, IBA; IEA
- MC5R (melanocortin 5 receptor): enables, ISS; IEA
